leading edge of lamellipodium
Rattus norvegicus, Gene Ontology annotations

That part of the lamellipodium which represents the distal part of the structure.

Identifier: GO:0061851
Parent terms: is a cell leading edge; part of lamellipodium
Aspect: cellular component
Evidence codes: IDA direct assay; ISO sequence orthology; ISS sequence or structural similarity

Genes annotated directly (4):
- Pdpn (podoplanin): located in, ISS; ISO
- Actr3 (actin related protein 3): located in, IDA PMID:17855387
- Dusp22 (dual specificity phosphatase 22): located in, ISO
- Dnm2 (dynamin 2): located in, IDA PMID:24710573
